Organism: Mus musculus
Source: MSigDB 2026.2.Mm, GO biological process

Members (117):
- Cav1 (caveolin 1, caveolae protein)
- Nr1h2 (nuclear receptor subfamily 1, group H, member 2)
- Gpihbp1 (GPI-anchored HDL-binding protein 1)
- Raly (hnRNP-associated with lethal yellow)
- Npc1l1 (NPC1 like intracellular cholesterol transporter 1)
- Lcat (lecithin cholesterol acyltransferase)
- Apoa4 (apolipoprotein A-IV)
- Ccdc22 (coiled-coil domain containing 22)
- Apoe (apolipoprotein E)
- Xbp1 (X-box binding protein 1)
- Scd1 (stearoyl-Coenzyme A desaturase 1)
- Apoa1 (apolipoprotein A-I)
- Tsku (tsukushi, small leucine rich proteoglycan)
- Ldlrap1 (low density lipoprotein receptor adaptor protein 1)
- Ephx2 (epoxide hydrolase 2, cytoplasmic)
- Cd24a (CD24a antigen)
- Hpn (hepsin)
- Il18 (interleukin 18)
- Ces1f (carboxylesterase 1F)
- Sec24a (SEC24 homolog A, COPII coat complex component)
- Rab18 (RAB18, member RAS oncogene family)
- Abcg1 (ATP binding cassette subfamily G member 1)
- Hsdl2 (hydroxysteroid dehydrogenase like 2)
- Cyp7b1 (cytochrome P450, family 7, subfamily b, polypeptide 1)
- Srebf2 (sterol regulatory element binding factor 2)
- Acox1 (acyl-Coenzyme A oxidase 1, palmitoyl)
- Sirt1 (sirtuin 1)
- Tspo (translocator protein)
- Vapa (vesicle-associated membrane protein, associated protein A)
- Negr1 (neuronal growth regulator 1)
- Pnlip (pancreatic lipase)
- Nr1h3 (nuclear receptor subfamily 1, group H, member 3)
- Lima1 (LIM domain and actin binding 1)
- Slc37a4 (solute carrier family 37 (glucose-6-phosphate transporter), member 4)
- Pex2 (peroxisomal biogenesis factor 2)
- Ldlr (low density lipoprotein receptor)
- Abcg4 (ATP binding cassette subfamily G member 4)
- Gpr180 (G protein-coupled receptor 180)
- Plpp6 (phospholipid phosphatase 6)
- Lpl (lipoprotein lipase)
- Mir33 (microRNA 33)
- Gpr89
- Abcg5 (ATP binding cassette subfamily G member 5)
- Lrp1b (low density lipoprotein-related protein 1B)
- Insig1 (insulin induced gene 1)
- Dctn1 (dynactin 1)
- Ehd1 (EH-domain containing 1)
- Furin (furin, paired basic amino acid cleaving enzyme)
- Rora (RAR-related orphan receptor alpha)
- Npc2 (NPC intracellular cholesterol transporter 2)
- Apoc3 (apolipoprotein C-III)
- Apoa2 (apolipoprotein A-II)
- Nr1h5 (nuclear receptor subfamily 1, group H, member 5)
- Apoa5 (apolipoprotein A-V)
- Soat1 (sterol O-acyltransferase 1)
- Pla2g12b (phospholipase A2, group XIIB)
- Mia2 (MIA SH3 domain ER export factor 2)
- Errfi1 (ERBB receptor feedback inhibitor 1)
- Mttp (microsomal triglyceride transfer protein)
- Nr1d1 (nuclear receptor subfamily 1, group D, member 1)
- Abca5 (ATP-binding cassette, sub-family A member 5)
- Lamtor1 (late endosomal/lysosomal adaptor, MAPK and MTOR activator 1)
- Alms1 (ALMS1, centrosome and basal body associated)
- Cyp39a1 (cytochrome P450, family 39, subfamily a, polypeptide 1)
- Nus1 (NUS1 dehydrodolichyl diphosphate synthase subunit)
- Commd1 (COMM domain containing 1)
- Pcsk9 (proprotein convertase subtilisin/kexin type 9)
- Pnliprp1 (pancreatic lipase related protein 1)
- G6pc1 (glucose-6-phosphatase catalytic subunit 1)
- Ncor1 (nuclear receptor co-repressor 1)
- Pla2g10 (phospholipase A2, group X)
- Ldah (lipid droplet associated hydrolase)
- Rab7 (RAB7, member RAS oncogene family)
- Gpr39 (G protein-coupled receptor 39)
- Tmem97 (transmembrane protein 97)
- Fabp1 (fatty acid binding protein 1, liver)
- Ces1e (carboxylesterase 1E)
- Mylip (myosin regulatory light chain interacting protein)
- Nr1h4 (nuclear receptor subfamily 1, group H, member 4)
- Ampd2 (adenosine monophosphate deaminase 2)
- Apob (apolipoprotein B)
- Lipc (lipase C, hepatic type)
- Nr5a2 (nuclear receptor subfamily 5, group A, member 2)
- Hnf4a (hepatic nuclear factor 4, alpha)
- Hdac9 (histone deacetylase 9)
- Fgfr4 (fibroblast growth factor receptor 4)
- Fabp3 (fatty acid binding protein 3, muscle and heart)
- Cyp7a1 (cytochrome P450, family 7, subfamily a, polypeptide 1)
- Pnliprp2 (pancreatic lipase-related protein 2)
- Med13 (mediator complex subunit 13)
- Npc1 (NPC intracellular cholesterol transporter 1)
- Abcd1 (ATP-binding cassette, sub-family D member 1)
- Plscr3 (phospholipid scramblase 3)
- Angptl3 (angiopoietin-like 3)
- Osbpl1a (oxysterol binding protein-like 1A)
- Rilp (Rab interacting lysosomal protein)
- Lrp5 (low density lipoprotein receptor-related protein 5)
- Washc5 (WASH complex subunit 5)
- Minar2 (membrane integral NOTCH2 associated receptor 2)
- Abca2 (ATP-binding cassette, sub-family A member 2)
- Gramd1b (GRAM domain containing 1B)
- Abca1 (ATP-binding cassette, sub-family A member 1)
- Abcg8 (ATP binding cassette subfamily G member 8)
- Malrd1 (MAM and LDL receptor class A domain containing 1)
- Scarb1 (scavenger receptor class B, member 1)
- Lipg (lipase G, endothelial type)
- Cav3 (caveolin 3)
- Dgat2 (diacylglycerol O-acyltransferase 2)
- Pcsk5 (proprotein convertase subtilisin/kexin type 5)
- Ces1a (carboxylesterase 1A)
- Nfe2l1 (nuclear factor, erythroid derived 2,-like 1)
- Fabp4 (fatty acid binding protein 4, adipocyte)
- Soat2 (sterol O-acyltransferase 2)
- Ttc39b (tetratricopeptide repeat domain 39B)
- Abcb11 (ATP-binding cassette, sub-family B member 11)
- Slco1a6 (solute carrier organic anion transporter family, member 1a6)
- Commd9 (COMM domain containing 9)

Gene set: GOBP_STEROL_HOMEOSTASIS
sterol homeostasis
Exact source: GO:0055092
